Organism: Homo sapiens
Source: Harmonizome dataset DisGeNET Gene-Disease Associations
Set type: disease
Association: gene-disease associations curated from genetic association studies
Measurement: genetic association by data aggregation from genome-wide association and other genetic association studies

Genes (21):
ADAMTS3, AKT1, CHIT1, CYP4V2, DIPK1A, EDN1, EZH2, FLT4, GJC2, KLHL7, MECOM, PEX11B, PIEZO1, PIGN, PIK3CA, PTEN, RPL5, SOX18, TP63, VEGFA, VEGFC

Set: Testicular Hydrocele
Link: https://www.disgenet.org/browser/0/1/0/C1720771
